Gene list: Forgetful
Species: Homo sapiens
Database: Enrichr library DisGeNET
Set type: genes associated with a disease
Resource: https://www.disgenet.org

Genes (58):
ABCA7, ADA2, ALOX5, APP, BDNF, C9orf72, CAMTA1, CHMP2B, CSF1R, DNMT1, ECM1, EIF2B1, EIF2B2, EIF2B3, EIF2B4, EIF2B5, FGF14, FMR1, GNE, GRN, MAPT, MT-CO1, MT-CO2, MT-CO3, MT-ND1,
MT-ND4, MT-ND5, MT-ND6, MT-TF, MT-TH, MT-TL1, MT-TQ, MT-TS1, MT-TS2, MT-TW, NOTCH3, PAH, PDGFB, PDGFRB, PRKAR1B, PRKCG, PRNP, PSEN1, PSEN2, SIM1, SLC20A2, SORL1, SPAST, SPG7, SQSTM1,
TMEM106B, TOMM40, TREM2, TYROBP, VAMP1, VCP, VPS13A, XPR1
